TMX4
Homo sapiens, miEAA, NPInter mature

microRNAs (5):
hsa-miR-369-3p, hsa-miR-429, hsa-miR-200c-3p, hsa-miR-324-3p, hsa-miR-200b-3p
